Disease: palmoplantar keratoderma-deafness syndrome
Species: Homo sapiens
Database: GenCC gene-disease validity submissions
Identifier: MONDO:0007852

Genes (2):
- GJB2 (gap junction protein beta 2): strong (autosomal dominant, Genomics England PanelApp); supportive (autosomal dominant, Orphanet) PMID:10633135 PMID:17993581; definitive (autosomal dominant, G2P) PMID:2956987 PMID:8736341
- MT-TS1 (mitochondrially encoded tRNA serine 1 (UCN)): supportive (autosomal dominant, Orphanet) PMID:9450881 PMID:11069477
